# HCC2279

Organism: Homo sapiens
Source: Harmonizome dataset CCLE Cell Line Gene Mutation Profiles
Set type: cell line
Association: gene-cell line associations by mutation of gene in cell line
Measurement: gene mutation by hybrid capture sequencing

cell line derived from lung (Cancer Cell Line Encyclopedia)

Genes (83):
MAP3K14, NUP214, CBFB, STK31, MSH3, CAMK2A, DGKB, RBM15, LZTR1, MTMR11, PRKDC, NPR1, DST, NTRK3, RECQL4, IKBKE, TRPS1, LRRC7, ZAP70, HDLBP, ATRX, BCL11A, TRIM33, INPP5D, CHRNA5,
FN1, MYLK, ALPK1, RPS6KA5, CIT, KDM5A, SERPINB4, KIT, ITPR1, CRYBG1, CDC42BPG, EML4, EGFR, ITPR2, TEC, CACNB2, MECOM, NCAM1, PAX3, AURKC, GRIA3, TMEM123, NPM1, TOP2B, VEGFC,
ARID1A, TTN, TNNI3K, APC, ITGB6, PDGFRA, RIMS2, NR1H2, FLI1, ADGRG4, ACACB, TFRC, MAML3, PIK3C2A, CLTCL1, HSP90AA1, ADAM28, RASA3, TP53, ADAM29, EPHA6, MAP3K1, FMN2, CTBP2, GUCY2C,
STIL, ILK, NEK3, ROBO2, NFIA, TSC2, PDE4DIP, MYO18B
